# Genu varum

Organism: Homo sapiens
Source: Enrichr library DisGeNET
Set type: genes associated with a disease
Resource: https://www.disgenet.org

Genes (37):
ACAN, ALPL, C12orf57, CANT1, CCN6, CDC45, CLCN5, COL10A1, COL2A1, COL9A2, COMP, CRTAP, CYP27B1, CYP2R1, DDR2, DDRGK1, DMP1, DYM, EHHADH, ENPP1, FGFR3, IHH, MATN3, MMP13, MMP9,
NKX3-2, ORC1, ORC6, PAPSS2, PHEX, RAB23, RBM8A, RMRP, SHOX, SLC34A3, TCTN3, VDR
